Organism: Canis lupus familiaris
Source: Gene Ontology annotations
Aspect: molecular function
Evidence codes: IEA electronic annotation

Genes annotated directly (2):
- FPR2: enables, IEA
- GBA1 (glucosylceramidase beta 1): enables, IEA

GO term: scavenger receptor binding
Binding to scavenger receptors, a family of proteins that are expressed on myeloid cells and are involved in the uptake of effete cellular components and foreign particles.
Identifier: GO:0005124
Parent terms: is a signaling receptor binding
